regulation of microtubule cytoskeleton organization (GO:0070507)
Caenorhabditis elegans, WormEnrichr library GO Biological Process 2018

Set type: genes annotated to a Gene Ontology biological process

Genes (12):
dsh-1 dsh-2 ebp-1 ebp-2 ebp-3 efa-6 gsk-3 kin-19 mig-14 mig-5 mom-1 mom-5
